Gene set: PMC4077930 F3
Species: Homo sapiens
Database: Enrichr library PFOCR Pathways 2023
Study: PMC4077930
Set type: genes read from a pathway figure of a published paper
Resource: https://pfocr.wikipathways.org/

Genes (14):
G6PD G6PDX GLS HK2 LDHA MLST8 MTOR PDK1 PFKP PGD PHGDH RICTOR RPIA TALDO1
